nicotinate transport
Danio rerio, Gene Ontology annotations

The directed movement of a nicotinateacetate into, out of or within a cell, or between cells, by means of some agent such as a transporter or pore.

Identifier: GO:2001142
Parent terms: is a monocarboxylic acid transport; is a nitrogen compound transport
Aspect: biological process
Evidence codes: IDA direct assay

Genes annotated directly (1):
- slc5a8l (solute carrier family 5 member 8, like): involved in, IDA PMID:17255103
